Organism: Homo sapiens
Source: DisGeNET, curated associations
Class: Disease or Syndrome

Associated genes (13):
- MPZ (myelin protein zero): score 0.36; CTD; 0 papers
- WNK1 (WNK lysine deficient protein kinase 1): score 0.34; GENOMICS_ENGLAND; 1 papers
- TRPV4 (transient receptor potential cation channel subfamily V member 4): score 0.32; CTD; 1 papers
- SLC25A46 (solute carrier family 25 member 46): score 0.32; CTD; 1 papers
- PMP22 (peripheral myelin protein 22): score 0.31; CTD; 3 papers
- SPTLC1 (serine palmitoyltransferase long chain base subunit 1): score 0.31; GENOMICS_ENGLAND; 2 papers
- MORC2 (MORC family CW-type zinc finger 2): score 0.31; CTD; 1 papers
- KIF1A (kinesin family member 1A): score 0.30; GENOMICS_ENGLAND; 2 papers
- HOXD10 (homeobox D10): score 0.30; CTD; 1 papers
- SCN9A (sodium voltage-gated channel alpha subunit 9): score 0.30; ORPHANET; 1 papers
- FIG4 (FIG4 phosphoinositide 5-phosphatase): score 0.30; CTD; 1 papers
- RETREG1 (reticulophagy regulator 1): score 0.30; GENOMICS_ENGLAND; 1 papers
- LRSAM1 (leucine rich repeat and sterile alpha motif containing 1): score 0.30; CTD; 1 papers

Disease: Hereditary Motor and Sensory-Neuropathy Type II
UMLS: C0270914
